Gene set: cardiac myofibril assembly (GO:0055003)
Species: Danio rerio
Database: FishEnrichr library GO Biological Process 2018
Set type: genes annotated to a Gene Ontology biological process

Genes (33):
mylkb, nrap, myom2b, obsl1b, asb2b, myom1a, hs3st1l1, cx36, obsl1a, cmlc1, neb, mylk3, erbb2, mybpc2b, myom3, tpm4a, alpk3a, mybpc3, ttn.2, myh6, septin15, mylka, mybpc1, mybpha, myom2a,
hmcn2, myom1b, myl7, myh7, mybphb, igfn1, mybpc2a, smyd1b
